Organism: Homo sapiens
Source: ChIP-Atlas target genes
Method: ChIP-seq peaks within 1 kb of the transcription start site, averaged over public experiments; at most 1,000 genes are listed

Genes ranked by mean peak score (15):
- MTRNR2L8 (MT-RNR2 like 8 (pseudogene))
- MTRNR2L2 (MT-RNR2 like 2 (pseudogene))
- RGPD2 (RANBP2 like and GRIP domain containing 2)
- RGPD1 (RANBP2 like and GRIP domain containing 1)
- MTRNR2L9 (MT-RNR2 like 9 (pseudogene))
- MTRNR2L10 (MT-RNR2 like 10 (pseudogene))
- MTRNR2L1 (MT-RNR2 like 1 (pseudogene))
- CDKN2A (cyclin dependent kinase inhibitor 2A)
- TCF4 (transcription factor 4)
- NOTCH1 (notch receptor 1)
- PTEN (phosphatase and tensin homolog)
- MYC (MYC proto-oncogene, bHLH transcription factor)
- THBS1 (thrombospondin 1)
- MMP2 (matrix metallopeptidase 2)
- BMI1 (BMI1 proto-oncogene, polycomb ring finger)

Factor: ID1 (inhibitor of DNA binding 1)
